Set: NOTCH1 Intracellular Domain Regulates Transcription
Species: Homo sapiens
Database: Harmonizome dataset Reactome Pathways 2024
Link: https://reactome.org/PathwayBrowser/#/R-HSA-2122947
Set type: pathway
Association: protein-pathway associations from curated pathways
Measurement: association by literature curation

Genes (48):
- CCNC (cyclin C)
- CDK8 (cyclin dependent kinase 8)
- CREBBP (CREB binding lysine acetyltransferase)
- CUL1 (cullin 1)
- EP300 (EP300 lysine acetyltransferase)
- FBXW7 (F-box and WD repeat domain containing 7)
- HDAC1 (histone deacetylase 1)
- HDAC10 (histone deacetylase 10)
- HDAC11 (histone deacetylase 11)
- HDAC2 (histone deacetylase 2)
- HDAC3 (histone deacetylase 3)
- HDAC4 (histone deacetylase 4)
- HDAC5 (histone deacetylase 5)
- HDAC6 (histone deacetylase 6)
- HDAC7 (histone deacetylase 7)
- HDAC8 (histone deacetylase 8)
- HDAC9 (histone deacetylase 9)
- HES1 (hes family bHLH transcription factor 1)
- HES5 (hes family bHLH transcription factor 5)
- HEY1 (hes related family bHLH transcription factor with YRPW motif 1)
- HEY2 (hes related family bHLH transcription factor with YRPW motif 2)
- HEYL (hes related family bHLH transcription factor with YRPW motif like)
- HIF1A (hypoxia inducible factor 1 subunit alpha)
- KAT2A (lysine acetyltransferase 2A)
- KAT2B (lysine acetyltransferase 2B)
- MAML1 (mastermind like transcriptional coactivator 1)
- MAML2 (mastermind like transcriptional coactivator 2)
- MAML3 (mastermind like transcriptional coactivator 3)
- MAMLD1 (mastermind like domain containing 1)
- MYC (MYC proto-oncogene, bHLH transcription factor)
- NBEA (neurobeachin)
- NCOR1 (nuclear receptor corepressor 1)
- NCOR2 (nuclear receptor corepressor 2)
- NOTCH1 (notch receptor 1)
- RBPJ (recombination signal binding protein for immunoglobulin kappa J region)
- RBX1 (ring-box 1)
- RPS27A (ribosomal protein S27a)
- SKP1 (S-phase kinase associated protein 1)
- SNW1 (SNW domain containing 1)
- TBL1X (transducin beta like 1 X-linked)
- TBL1XR1 (TBL1X/Y related 1)
- TLE1 (TLE family member 1, transcriptional corepressor)
- TLE2 (TLE family member 2, transcriptional corepressor)
- TLE3 (TLE family member 3, transcriptional corepressor)
- TLE4 (TLE family member 4, transcriptional corepressor)
- UBA52 (ubiquitin A-52 residue ribosomal protein fusion product 1)
- UBB (ubiquitin B)
- UBC (ubiquitin C)
